# trichostatin A

Organism: Homo sapiens
Source: DSigDB
Evidence: PubChem bioassay activity

Targets (6):
- ALDH1A1 (aldehyde dehydrogenase 1 family member A1): Potency 28.1838 uM
- ATAD5 (ATPase family AAA domain containing 5): Potency 0.6291 uM; Potency 14.0834 uM
- EHMT2 (euchromatic histone lysine methyltransferase 2): Potency 15.8489 uM
- GBA1 (glucosylceramidase beta 1): Potency 17.7828 uM
- SMN1 (survival of motor neuron 1, telomeric)
- SMN2 (survival of motor neuron 2, centromeric): Potency 1.122 uM; Potency 1.4125 uM
